JHH-4
Homo sapiens, Harmonizome dataset Sanger Dependency Map Cancer Cell Line Proteomics

cell line derived from Hepatocellular Carcinoma Tumour (Cell Model Passports, SIDM00616)

Link: https://cellmodelpassports.sanger.ac.uk/passports/SIDM00616
Set type: cell line
Association: gene-cell line associations by differential expression of genes across cell lines
Measurement: protein expression by mass spectrometry

Higher abundance (99):
AATF, ALB, ARL6IP6, BCAT2, C19orf25, C1D, CCDC137, CDK6, CHCHD3, COA3, DCBLD2, DDX27, DDX52, DDX56, DEF6, DHX38, DUSP12, EEIG2, EIF6, EPHB2, ERAL1, ERCC3, EXOSC6, FAM89A, FOXRED1,
FTSJ3, GEMIN4, GNL2, GPATCH4, GTPBP10, GTPBP4, HMCES, HMGA2, HNF1A, IGF2BP3, JAG1, LOC100421265, LOC105373020, LRRC7, MGME1, MINPP1, MPHOSPH6, MRM1, MRPL10, MRPL12, MRPL13, MRPL15, MRPL17, MRPL21, MRPL27,
MRPL38, MRPL53, MRPS6, MRTO4, MTR, MYO19, NFATC1, NHERF2, NLE1, NOC3L, NOL6, NOLC1, OCIAD2, PCDHB4, PDSS1, PES1, PGAM5, PGRMC2, PITPNM1, PITRM1, POLDIP2, PON2, PVR, RAB13, RABL3,
RPS19P3, RRP12, RRS1, RSAD1, SDAD1, SLC34A2, SLC4A7, SNORA49, SUMF2, SUN5, TACC2, THOC7, TMEM160, TMEM230, TMEM65, TOMM20, TOMM22, TOMM5, TOMM6, TRUB1, TSEN15, TSEN54, USP36, VCPIP1

Lower abundance (98):
- AGTPBP1 (ATP/GTP binding carboxypeptidase 1)
- ARHGAP21 (Rho GTPase activating protein 21)
- ARMCX3 (armadillo repeat containing X-linked 3)
- ATXN2 (ataxin 2)
- BARD1 (BRCA1 associated RING domain 1)
- BIN1 (bridging integrator 1)
- BLOC1S1 (biogenesis of lysosomal organelles complex 1 subunit 1)
- BOD1L1 (biorientation of chromosomes in cell division 1 like 1)
- BTN2A1 (butyrophilin subfamily 2 member A1)
- C5orf24 (chromosome 5 open reading frame 24)
- CATSPER3 (cation channel sperm associated 3)
- CCDC22 (CCC complex scaffolding subunit CCDC22)
- CCDC25 (coiled-coil domain containing 25)
- CCDC81 (coiled-coil domain containing 81)
- CCDC88A (coiled-coil and HOOK domain protein 88A)
- CD70 (CD70 molecule)
- CD99L2 (CD99 molecule like 2)
- CDC23 (cell division cycle 23)
- CDC42EP2 (CDC42 effector protein 2)
- CDK11B (cyclin dependent kinase 11B)
- CHD3 (chromodomain helicase DNA binding protein 3)
- CHMP5 (charged multivesicular body protein 5)
- COPS2 (COP9 signalosome subunit 2)
- COPS7A (COP9 signalosome subunit 7A)
- CUTC (cutC copper transporter)
- DEPTOR (DEP domain containing MTOR interacting protein)
- DPYSL4 (dihydropyrimidinase like 4)
- EIF4A2 (eukaryotic translation initiation factor 4A2)
- GEMIN7 (gem nuclear organelle associated protein 7)
- GGA1 (golgi associated, gamma adaptin ear containing, ARF binding protein 1)
- GLCCI1 (glucocorticoid induced 1)
- GPN1 (GPN-loop GTPase 1)
- GPX4 (glutathione peroxidase 4)
- GTF2A2 (general transcription factor IIA subunit 2)
- HAUS7 (HAUS augmin like complex subunit 7)
- HJURP (Holliday junction recognition protein)
- HNRNPLL (heterogeneous nuclear ribonucleoprotein L like)
- HOXD3 (homeobox D3)
- HSD3B1 (hydroxy-delta-5-steroid dehydrogenase, 3 beta- and steroid delta-isomerase 1)
- HYI (hydroxypyruvate isomerase (putative))
- INSR (insulin receptor)
- KPNA1 (karyopherin subunit alpha 1)
- LYRM7 (LYR motif containing 7)
- MAPK15 (mitogen-activated protein kinase 15)
- MARK2 (microtubule affinity regulating kinase 2)
- MED30 (mediator complex subunit 30)
- MKRN2 (makorin ring finger protein 2)
- NAF1 (nuclear assembly factor 1 ribonucleoprotein)
- NDE1 (nudE neurodevelopment protein 1)
- NDRG1 (N-myc downstream regulated 1)
- NEMF (nuclear export mediator factor)
- NFATC2IP (nuclear factor of activated T cells 2 interacting protein)
- NLGN1 (neuroligin 1)
- NOL8 (nucleolar protein 8)
- NTF3 (neurotrophin 3)
- OR8B8 (olfactory receptor family 8 subfamily B member 8)
- PAK1 (p21 (RAC1) activated kinase 1)
- PCYT2 (phosphate cytidylyltransferase 2, ethanolamine)
- PDP1 (pyruvate dehydrogenase phosphatase catalytic subunit 1)
- PDRG1 (p53 and DNA damage regulated 1)
- PHACTR4 (phosphatase and actin regulator 4)
- POLR3F (RNA polymerase III subunit F)
- PPP4R2 (protein phosphatase 4 regulatory subunit 2)
- PRDM15 (PR/SET domain 15)
- PREP (prolyl endopeptidase)
- PUS7L (pseudouridine synthase 7 like)
- PVOP2 (Pelvic organ prolapse, susceptibility to, 2)
- RAB27B (RAB27B, member RAS oncogene family)
- RAB2B (RAB2B, member RAS oncogene family)
- RBBP6 (RB binding protein 6, ubiquitin ligase)
- RBM26 (RNA binding motif protein 26)
- RNASEL (ribonuclease L)
- RNF32 (ring finger protein 32)
- RREB1 (ras responsive element binding protein 1)
- SAR1B (secretion associated Ras related GTPase 1B)
- SCRN1 (secernin 1)
- SEC23B (SEC23 homolog B, COPII component)
- SETD3 (SET domain containing 3, actin N3(tau)-histidine methyltransferase)
- SLC12A4 (solute carrier family 12 member 4)
- SNX9 (sorting nexin 9)
- SRSF5 (serine and arginine rich splicing factor 5)
- TCF25 (TCF25 ribosome quality control complex subunit)
- TERF2 (telomeric repeat binding factor 2)
- TIMELESS (timeless circadian regulator)
- TIMM17B (translocase of inner mitochondrial membrane 17B)
- TOR2A (torsin family 2 member A)
- TP53RK (TP53 regulating kinase)
- TYW1 (tRNA-yW synthesizing protein 1 homolog)
- UBE2B (ubiquitin conjugating enzyme E2 B)
- UBFD1 (ubiquitin family domain containing 1)
- UBXN6 (UBX domain protein 6)
- UBXN7 (UBX domain protein 7)
- USP8 (ubiquitin specific peptidase 8)
- WDR13 (WD repeat domain 13)
- XIAP (X-linked inhibitor of apoptosis)
- ZCRB1 (zinc finger CCHC-type and RNA binding motif containing 1)
- ZNF248 (zinc finger protein 248)
- ZWINT (ZW10 interacting kinetochore protein)
